GO term: establishment of protein localization to peroxisome
Species: Gallus gallus
Database: Gene Ontology annotations
Description: The directed movement of a protein to a specific location in a peroxisome.
Identifier: GO:0072663
Synonyms: establishment of protein localisation to peroxisome
Parent terms: is a establishment of protein localization to organelle
Child terms with annotated genes: protein targeting to peroxisome (7); protein import into peroxisome matrix (12); protein import into peroxisome membrane (4)
Aspect: biological process
Evidence codes: IEA electronic annotation

Genes annotated directly (1):
- LOC107049500 (peroxisomal biogenesis factor 19-like): involved in, IEA

Further genes annotated to more specific terms (16):
ZFAND6, PEX16, LONP2, PEX5L, PEX14, PEX5, PEX1, PEX13, PEX2, PEX12, RAB8B, PEX6, PEX7, PEX26, PEX10, HACL1
